RNA accumulation: decreased (part 2 of 3)
Saccharomyces cerevisiae S288C, Saccharomyces Genome Database phenotype annotations

Abundance of a specified RNA or class of RNAs.

Child terms with annotated genes: RNA accumulation: decreased (amitrole) (1); RNA accumulation: decreased (Calcofluor White) (2); RNA accumulation: decreased (tunicamycin) (2); RNA accumulation: decreased (methyl methanesulfonate) (7); RNA accumulation: decreased (KP1019) (2); RNA accumulation: decreased (hydroxyurea) (5); RNA accumulation: decreased (5-fluorouracil) (1); RNA accumulation: decreased (glucitol) (1); RNA accumulation: decreased (edelfosine) (1); RNA accumulation: decreased (2NM-PP1) (1); RNA accumulation: decreased (sodium chloride) (4); RNA accumulation: decreased (cantharidin) (1); RNA accumulation: decreased (isobutanol) (1); RNA accumulation: decreased (nicotinamide) (1); RNA accumulation: decreased (sodium arsenite) (1); RNA accumulation: decreased (1,4-dithiothreitol) (1); RNA accumulation: decreased (allyl alcohol) (1); RNA accumulation: decreased (1-NM-PP1) (1); RNA accumulation: decreased (hydrogen peroxide) (4); RNA accumulation: decreased (aluminium trichloride) (1); RNA accumulation: decreased (calcium dichloride) (1); RNA accumulation: decreased (polyhexamethylene biguanide) (1); RNA accumulation: decreased (4-oxopentanoic acid) (1); RNA accumulation: decreased (sirolimus) (1); RNA accumulation: decreased (acetic acid) (4); RNA accumulation: decreased (vanillin) (1); RNA accumulation: decreased (furfural) (1)

Genes whose perturbation gives this phenotype, continued:
- RNA14: conditional, classical genetics, elevated temperature (37°C) PMID:18234838
- DIS3: conditional, classical genetics, elevated temperature (37°C), quantity of ALG7 mRNA, encoding a protein involved in glycosylation, is decreased relative to wt PMID:33439673; conditional, classical genetics, elevated temperature (37°C), quantity of DPM1 mRNA, encoding a protein involved in glycosylation, is decreased relative to wt PMID:33439673; conditional, classical genetics, elevated temperature (37°C), quantity of PSA1 mRNA, encoding a protein involved in glycosylation, is decreased relative to wt PMID:33439673; 1 more
- DCI1: null, large-scale survey PMID:16027361
- RRN5: conditional, classical genetics, elevated temperature (36°C) PMID:1871118
- DAL81: null, classical genetics, expression not more than two fold less than wildtype PMID:16361226
- FUS2: null, classical genetics, alpha-factor, mating pheromone induction of SLT2 abolished PMID:12878605
- ARO9: null, homozygous diploid, >5-fold decrease in the expression of FLO family members: FLO1, FLO5, FLO8, FLO9 and FLO10, while FL PMID:33852023; null, homozygous diploid, >5-fold downregulation of TPS1, TPS2 and TPS3 mRNAs, as assayed by qRT-PCR PMID:33852023; null, homozygous diploid, significant downregulation of FKS1, FKS2 and FKS3 mRNAs, with FKS3 downregulated >5-fold, as assayed PMID:33852023
- CAB1: reduction of function, classical genetics, permissive temperature (28°C), 0.40-fold downregulation of FTR1 mRNA relative to wt PMID:33396642; reduction of function, classical genetics, permissive temperature (28°C), 0.60-fold downregulation of FET3 mRNA relative to wt PMID:33396642; reduction of function, classical genetics, permissive temperature (28°C), 1-fold downregulation of FIT3 mRNA relative to wt PMID:33396642
- CCM1: null, classical genetics PMID:20124025
- SRP68: null, classical genetics PMID:7925282
- XRN1: reduction of function, classical genetics PMID:23706738
- ARO80: null, classical genetics, down-regulation of AIM14 mRNA in the null mutant PMID:39326682; null, classical genetics, down-regulation of PKC1 mRNA in the null mutant PMID:39326682; null, classical genetics, significant down-regulation of CNA1 mRNA in the null mutant PMID:39326682
- SAS10: repressible, classical genetics PMID:12068309; repressible, classical genetics PMID:15489292
- YIL014C-A: null, systematic mutation set PMID:25009170
- DUN1: null, classical genetics PMID:17158920
- SRP21: null, classical genetics PMID:7925282
- NOP19 (Nop19p): repressible, classical genetics PMID:12837249; repressible, classical genetics, occurs later after depletion; decreased by 90% after 24 hours PMID:21941128; repressible, classical genetics, occurs soon after depletion PMID:21941128
- ISC1: null, classical genetics, glucose, 2-fold or greater reduction in the expression of a HAP4 promoter driven lacZ reporter in glucose-gro PMID:33901283
- BRR1: conditional, classical genetics, reduced temperature (16°C) PMID:8861964; null, classical genetics PMID:8861964
- GCN5: null, classical genetics, stationary, reduction in the levels of SET2 mRNA in the null mutant relative to wt in chronologically aging cell PMID:37796660
- RIO1: repressible, classical genetics, increase in 20S pre-rRNA PMID:19893492
- RPC82: conditional, classical genetics, elevated temperature (37°C) PMID:1406632
- PET309: reduction of function, classical genetics PMID:18039654
- SUB1: null, classical genetics, 20% reduction in levels of the tRNA-tyr; also note a 35% reduction in levels of tRNA-Ile PMID:19706510
- USB1: repressible, classical genetics PMID:22899009
- UTP4: repressible, classical genetics PMID:12068309; repressible, classical genetics PMID:15489292
- LOC1: null, classical genetics PMID:16871394
- RPO26: conditional, classical genetics PMID:12697831; conditional, classical genetics, elevated temperature (37°C) PMID:12697831; conditional, classical genetics, elevated temperature (37°C), 35S pre-rRNA levels decrease in wt cultures at 37 deg C but then rebound, while the levels continue  PMID:12697831
- BRF1 (transcription factor TFIIIB subunit BRF1): repressible, classical genetics PMID:1423590
- SLM3: null, classical genetics, steady-state accumulation of different mitochondrial tRNA species differs PMID:20004207
- SNF8: null, systematic mutation set PMID:25009170
- TRF5: null, classical genetics, 1.5-fold decrease in expression levels PMID:19593367
- YGR161W-C: null, systematic mutation set PMID:25009170
- INA22: null, systematic mutation set PMID:25009170
- CWC24: repressible, classical genetics PMID:17974558
- PWP2: repressible, classical genetics PMID:12068309; repressible, classical genetics PMID:15489292; repressible, classical genetics PMID:17515605
- IRA1: null, classical genetics, glucose, significant reduction in the expression of a CAT8 promoter driven lacZ reporter in glucose-grown cel PMID:33901283; null, classical genetics, glucose, significant reduction in the expression of a HAP4 promoter driven lacZ reporter in glucose-grown cel PMID:33901283; null, classical genetics, glucose, significant reduction in the expression of an ADR1 promoter driven lacZ reporter in glucose-grown ce PMID:33901283; 3 more
- PEA2: null, classical genetics, alpha-factor, mating pheromone induction of SLT2 abolished PMID:12878605
- UTP15: repressible, classical genetics PMID:12068309; repressible, classical genetics PMID:15489292
- RLM1: null, classical genetics, cadmium dichloride (30μM), complete inhibition of PIR3 mRNA induction in response to treatment with cadmium, a cell wall remode PMID:32859590; null, classical genetics, cadmium dichloride (30μM), lack of induction of PIR2 mRNA in response to treatment with cadmium, a cell wall remodeling agent,  PMID:32859590; null, classical genetics, cadmium dichloride (30μM), significant inhibition of induction of CRH1 mRNA in response to treatment with cadmium, a cell wall  PMID:32859590; 5 more
- SRC1: null, classical genetics, significant down-regulation of PAH1 mRNA PMID:32973112
- SUI1: conditional, classical genetics PMID:9488467
- NOP14 (snoRNA-binding rRNA-processing protein NOP14): repressible, classical genetics PMID:12068309; repressible, classical genetics PMID:15489292
- EXO84: conditional, classical genetics, elevated temperature (37°C), decreased level of spliced mRNA and unspliced pre-mRNA with increased percentage of unspliced pre-mR PMID:11425851
- RPL1A: null, classical genetics, significant down-regulation of PAH1 mRNA in nucleolar expansion mutants PMID:32973112
- HTZ1: null, classical genetics, down-regulation of ADH4 mRNA relative to wt PMID:33395268; null, classical genetics, down-regulation of FBP1 mRNA relative to wt PMID:33395268; null, classical genetics, down-regulation of IDP2 mRNA relative to wt PMID:33395268; 5 more
- YJL218W: null, classical genetics, significant downregulation of IDP2 mRNA PMID:35689329
- TOM1: conditional, classical genetics, elevated temperature (37°C), 7S rRNAs were similarly decreased PMID:11238398
- UIP4: null, classical genetics, downregulation of PAH1 mRNA in stationary phase relative to the mid-log phase cells in the null muta PMID:41757620; null, classical genetics, downregulation of TGL3 mRNA in stationary phase relative to the mid-log phase cells in the null muta PMID:41757620
- RIM13: null, classical genetics, decreased expression of PMR1 irrespective of calcium-induced stress (0.2 M CaCl2), where both mutant PMID:32891431
- SRP72: null, classical genetics PMID:7925282
- FMP10: null, systematic mutation set PMID:25009170
- ICT1: null, classical genetics, small reduction in the expression of SCT1 mRNA relative to wt PMID:35094287; null, classical genetics, small reduction in the expression of SOD1 mRNA relative to wt in the absence and in the presence of  PMID:35094287; null, classical genetics, small reduction in the expression of TRR1 mRNA relative to wt in the absence and in the presence of  PMID:35094287
- ARO10: null, homozygous diploid, >5-fold decrease in the expression of FLO5, and a small decrease in FLO10 mRNA expression, as assaye PMID:33852023
- FAF1: repressible, classical genetics PMID:15078877
- STP22 (ubiquitin-binding ESCRT-I subunit protein STP22): null, systematic mutation set PMID:25009170
- SWI4: null, classical genetics, cadmium dichloride (30μM), complete inhibition of PIR3 mRNA induction in response to treatment with cadmium, a cell wall remode PMID:32859590; null, classical genetics, cadmium dichloride (30μM), lack of induction of PIR2 mRNA in response to treatment with cadmium, a cell wall remodeling agent,  PMID:32859590; null, classical genetics, cadmium dichloride (30μM), significant inhibition of induction of CRH1 mRNA in response to treatment with cadmium, a cell wall  PMID:32859590; 13 more
- RIM8: null, systematic mutation set PMID:25009170; null, classical genetics, decreased expression of PMR1 irrespective of calcium-induced stress (0.2 M CaCl2), where both mutant PMID:32891431
- SUB2: repressible, classical genetics PMID:11156604; null, classical genetics PMID:17960421
- MMS21: conditional, classical genetics, significant reduction in total rRNA, as well as large and small ribosomal subunit mRNAs PMID:27510371; conditional, classical genetics, permissive temperature (30°C), downregulation of box CD and box H/ACA snoRNAs, PMID:27510371
- PEP7: null, large-scale survey PMID:16027361
- SNF12: null, classical genetics PMID:8816487
- TIF11: reduction of function, classical genetics, non-starvation conditions, GCN2+ background PMID:17332751
- EFG1: null, classical genetics PMID:12837249
- RPB10: conditional, classical genetics, elevated temperature (37°C) PMID:10085073; repressible, classical genetics, presence of galactose (inducing conditions) PMID:17179178
- PHO80: null, classical genetics, high phosphate, downregulation of ZRT1, ZRT2 and ZRT3 mRNAs in high phosphate synthetic media relative to wt PMID:37574219
- ENP2: conditional, classical genetics, elevated temperature (37°C), 18S rRNA reduced relative to wt; 8.1% PMID:18439903
- PET127: null, classical genetics, COB mRNA precursor accumulates PMID:18086665
- RPA135: null, classical genetics PMID:2023944
- SIR2: null, classical genetics, YPD | post-diauxic, reduced expression of the AHP1 mRNA, an oxidative defense gene, in post-diauxic phase cells grown in PMID:38029141; null, classical genetics, YPD | post-diauxic, reduced expression of the GCY1 mRNA, an oxidative defense gene, in post-diauxic phase cells grown in PMID:38029141; null, classical genetics, YPD | post-diauxic, reduced expression of the GPX2 mRNA, an oxidative defense gene, in post-diauxic phase cells grown in PMID:38029141; 3 more
- TAF8: conditional, classical genetics, elevated temperature (37°C) PMID:12840001
- CBK1: unspecified, classical genetics, similar results noted with IME2 mRNA PMID:10655212; null, classical genetics, chitinase mRNA is almost undetectable PMID:10970846; null, classical genetics, reduced expression of genes involved in cell wall biogenesis including: CHS1, ECM3, ECM5 and ECM8 PMID:11259593; 2 more
- RIM21: null, classical genetics, decreased expression of PMR1 irrespective of calcium-induced stress (0.2 M CaCl2), where both mutant PMID:32891431
- MTF2: null, classical genetics, processing and/or stability of the COX1, COB, and ATP6 mRNAs are affected PMID:8413192
- VTC4: null, classical genetics PMID:34070801
- RCK1: overexpression, classical genetics, significant down-regulation of CNA1 mRNA PMID:39326682
- RAS2: activation, classical genetics, significant reduction in the levels of TPO2 mRNA relative to wt using a lacZ reporter PMID:39065219; activation, classical genetics, significant reduction in the levels of YGP1 mRNA relative to wt using a lacZ reporter PMID:39065219; activation, classical genetics, significant reduction in the levels of YRO2 mRNA relative to wt using a lacZ reporter PMID:39065219
- BUD32 (serine/threonine protein kinase BUD32): null, classical genetics, expression not more than two fold less than wildtype PMID:16361226; reduction of function, classical genetics, YPGal, reduction in galactose-inducible expression of GAL1 mRNA PMID:19021767; reduction of function, classical genetics, galactose-containing, very large reduction in galactose-inducible expression of GAL1 mRNA PMID:19172740
- RRP36: repressible, classical genetics, glucose carbon source PMID:20038530
- NHP6B (high-mobility group nucleosome-binding protein): overexpression, classical genetics PMID:11470514
- FCF2: repressible, classical genetics PMID:16762320
- BDF1: null, classical genetics, elevated temperature (37°C), transcription of U2 and U6 snRNAs most affected, followed by U1 and U4 snRNAs, while U5 snRNA is bar PMID:7816623
- SEC63 (protein-transporting protein SEC63): conditional, classical genetics, elevated temperature (37°C), similar decreases in mRNA for ribosomal genes RPL29 and RPL32 PMID:8139552
- CCR4: null, classical genetics PMID:17158920
- ABF2: null, classical genetics, COX1 mRNA levels are reduced in the null mutant relative to wt cells grown in either YPG or YPD; res PMID:37850632
- TAF12: conditional, classical genetics, elevated temperature (37°C) PMID:12840001; conditional, classical genetics, elevated temperature (37°C) PMID:11561287
- RPB2: conditional, classical genetics, elevated temperature (36°C) PMID:2406558
- NPR1: null, classical genetics, expression not more than two fold less than wildtype PMID:16361226; null, systematic mutation set PMID:25009170
- MAK16 (ribosome biosynthesis protein MAK16): reduction of function, classical genetics, reduced levels of 25S and 18S rRNA compared to wt cells, with 25S rRNA most strongly affected PMID:41231949
- RRP4: conditional, classical genetics, elevated temperature (37°C), significant decrease in the steady state levels of RPS3, RPL15A, INO1, HXK2 and TDH1 mRNAs PMID:34162742
- ORM2: null, classical genetics, significant decrease in the levels of CHO2 mRNA PMID:36719521; null, classical genetics, significant decrease in the levels of OPI3 mRNA PMID:36719521; null, classical genetics, significant decrease in the levels of PSD1 mRNA PMID:36719521; 1 more
- IXR1: null, classical genetics, anaerobic conditions, similar results in the W303 background PMID:20345897
- TLC1: overexpression, classical genetics, 30-50% reduction in the levels of TERRA in type II survivors when TLC1 is reintroduced PMID:36513120
- ETR1: null, classical genetics, mitochondrial tRNA processing by RNAse P is generally impaired, including processing of tRNAs from t PMID:18779316
- RPS5: repressible, classical genetics, decreased accumulation of precursor rRNA that should be exported to the cytoplasm PMID:16246728
- GCD10: conditional, classical genetics, elevated temperature (36°C) PMID:15145828
- UTP5: repressible, classical genetics PMID:12068309; repressible, classical genetics PMID:15489292
- UTP18: conditional, classical genetics, elevated temperature (37°C), 25S rRNA reduced relative to wt; 5.9% PMID:18439903
- STE18: null, classical genetics PMID:9657388
- STE12: null, classical genetics, decreased fMAPK activity based on reduced expression of a fMAPK-pathway dependent reporter, FUS1-lac PMID:38560781; null, classical genetics, reduced expression of a filamentous MAPK-pathway dependent growth reporter, FUS1-HIS3, in the absenc PMID:38560781
- TSR3: reduction of function, classical genetics, impaired aminocarboxypropyl (ACP) activity PMID:27084949
- SET1: null, classical genetics, 2-fold decrease in the steady state levels of EST3 mRNA, which encodes a telomerase subunit; transcr PMID:36416860; null, classical genetics, decreased steady state levels of TEN1 mRNA, which encodes a telomere maintenance factor and subunit  PMID:36416860
- RRN7: conditional, classical genetics, elevated temperature (36°C) PMID:1871118
- SPT5: conditional, classical genetics, reduced temperature (15°C), TPI1 mRNA also reduced PMID:9450930
- UBR1: null, classical genetics, highly downregulated PMID:16361226
- SSA1: reduction of function, classical genetics, heat shock (39°C), Hsf1p-dependent, heat-induced transcription of BTN2 mRNA is abolished in the phosphosite mutant at 3 PMID:41390490; reduction of function, classical genetics, heat shock (39°C), Hsf1p-dependent, heat-induced transcription of HSP104 mRNA is abolished in the phosphosite mutant at PMID:41390490; reduction of function, classical genetics, heat shock (39°C), heat-induced FKS2 transcription is reduced relative to wt in the phosphosite mutant at 39˚C PMID:41390490; 1 more
- TIM8 (protein transporter TIM8): null, classical genetics, mRNA expression levels of several oxidative stress-related genes are decreased in the null mutant in PMID:40001574
- UTP14: repressible, classical genetics PMID:12068309; repressible, classical genetics PMID:15489292
- HMT1: null, classical genetics, increased abundance of pre- and mature tL(UAG) tRNAs; similar results obtained with catalytically in PMID:23268696; null, classical genetics, two fold increased abundance of mature tG(CCC) tRNAs, and less pronounced accumulation of tL(UAG) an PMID:23268696; null, systematic mutation set PMID:25009170
- EGD1 (Egd1p): null, classical genetics PMID:1448098
- SNR10: null, classical genetics PMID:3327689
- SPC2: null, systematic mutation set PMID:25009170
- SPT15: conditional, classical genetics, elevated temperature (38°C) PMID:10330135
- RCL1: repressible, classical genetics PMID:10790377
- PNO1: reduction of function, classical genetics PMID:12736301
- FAS1 (tetrafunctional fatty acid synthase subunit FAS1): null, classical genetics, 65% reduction in mRNA level relative to wild type cells PMID:1735446
- ERV14: null, classical genetics, glucose, 2-fold or greater reduction in the expression of a HAP4 promoter driven lacZ reporter in glucose-gro PMID:33901283; null, classical genetics PMID:42026727
- MCK1: null, classical genetics, glucose, 2-fold or greater reduction in the expression of a HAP4 promoter driven lacZ reporter in glucose-gro PMID:33901283
- NOP2: unspecified, classical genetics, slower processing of 35S pre-rRNA and 27SA2 rRNA processing intermediate resulting in decreased matu PMID:23913415; unspecified, classical genetics, slower processing of 35S pre-rRNA and 27SA2 rRNA processing intermediates resulting in decreased mat PMID:23913415
- PAP2 (non-canonical poly(A) polymerase PAP2): null, classical genetics, chronologically aged cells PMID:18022365
- RPL8A: null, classical genetics, significant down-regulation of PAH1 mRNA in nucleolar expansion mutants PMID:32973112
- NOP9: repressible, classical genetics PMID:17956976
- MPP10: repressible, classical genetics PMID:9315638
- GCR2: null, classical genetics PMID:2247062
- UTP11: repressible, classical genetics PMID:12068309; repressible, classical genetics PMID:15489292
- RPO31: conditional, classical genetics PMID:2841184
- MIT1 (Mit1p): null, systematic mutation set PMID:25009170
- RPC53 (DNA-directed RNA polymerase III subunit C53): conditional, classical genetics, elevated temperature (37°C) PMID:1406624
- FUS3: null, classical genetics, alpha-factor, mating pheromone induction of SLT2 abolished PMID:12878605
- KIC1: null, classical genetics, decreased expression of several Ace2p-regulated genes including CTS1, SCW11, DSE1, DSE2, DSE3 and DS PMID:12972564
- AQY3: null, systematic mutation set PMID:25009170
- RPS14A: null, classical genetics PMID:2277060
- AVT1 (Avt1p): null, systematic mutation set PMID:25009170
- RPC34: conditional, classical genetics, elevated temperature (37°C), tRNA levels decreased while 5S rRNA levels were unaffected PMID:1400451
- FYV7: null, classical genetics PMID:12837249
- CAB5: conditional, classical genetics, elevated temperature (37°C), 18S rRNA reduced relative to wt; 11.3% PMID:18439903
- MSS11 (Mss11p): null, systematic mutation set PMID:25009170; overexpression, classical genetics, glucose (4%), 2.87-fold downregulation of FBP1 mRNA PMID:42228157
- TDA1 (protein kinase TDA1): null, classical genetics, log phase, downregulation of SNZ1 mRNA in the null mutant during log-phase growth PMID:40568959; null, classical genetics, log phase, downregulation of YPR204W mRNA in the null mutant during log-phase growth PMID:40568959; null, classical genetics, post‐diauxic shift, downregulation of ACA1 mRNA in the null mutant during the post‐diauxic shift PMID:40568959; 1 more
- RRP40: conditional, classical genetics, elevated temperature (37°C), significant decrease in the steady state levels of RPS3, RPL15A and INO1 mRNAs PMID:34162742
- PAP1: conditional, classical genetics, elevated temperature (30°C) PMID:10611239; conditional, classical genetics, elevated temperature (37°C) PMID:17179095; conditional, classical genetics, elevated temperature (37°C) PMID:17403903; 1 more
- BDP1: conditional, classical genetics, elevated temperature (37°C) PMID:11971960
- UTP7: repressible, classical genetics PMID:12068309; repressible, classical genetics PMID:15489292
- COX5B: null, systematic mutation set PMID:25009170
- RPC10: conditional, classical genetics, elevated temperature (37°C) PMID:10531351
- ATG41: null, classical genetics, sulfur starvation, reduction in the transcription of ATG8 mRNA relative to wt cells after sulfur starvation PMID:39138175
- UTP6: repressible, classical genetics PMID:12068309; repressible, classical genetics PMID:15489292
- DDR48 (DNA damage-responsive protein 48): overexpression, classical genetics PMID:18463149
- RRG8: conditional, classical genetics, permissive temperature (30°C), reduction in levels of mitochondrial tRNAs at both permissive and restrictive temperatures PMID:30759361
- CLA4: overexpression, classical genetics, anaerobic conditions, mimicked by hem1 null, also observed for DAN1-lacZ and PDR11-lacZ PMID:19793923
- RPC25: conditional, classical genetics, elevated temperature (38°C) PMID:8065349
- OAR1: null, classical genetics, mitochondrial tRNA processing by RNAse P is generally impaired, including processing of tRNAs from t PMID:18779316
